microRNA set: GO0048066 developmental pigmentation
Species: Rattus norvegicus
Database: miEAA, miRWalk GO mature

microRNAs (6):
rno-miR-222-3p rno-miR-15b-5p rno-miR-1-3p rno-miR-206-3p rno-miR-16-5p rno-miR-221-3p
